# PMC9528985-supp Gr.276591.122 Supplemental Table S6.xlsx-Ash1L Up-Hgnc Symbol

Organism: Homo sapiens
Source: Enrichr library Rummagene signatures
Set type: gene sets mined from supplementary tables of open-access papers
Resource: https://rummagene.com/

Labelled up (187):
SLC44A5, SHFL, ETV5, LYNX1, RBBP6, GRP, SV2C, ARGLU1, HS6ST2, HTR2C, RAPGEF6, WFS1, ELL2, KCNJ16, FCGR2A, LGI4, ELMO3, H3C14, ACKR3, NRP1, CASR, LURAP1, ARRB1, ABCG1, CYP26B1,
COL11A2, TIAM2, CCNT1, SLC39A14, SV2B, SEMA3C, BRINP1, PLEKHG5, ASL, PCDHGA2, NTNG2, ASPNAT, YWHAH, NAP1L5, PTPRN, CPTP, H3C15, ACVR1C, H2BC5, ARID4B, OXTR, GLYCTK, NEB, PDE1A, MBLAC2,
PXDN, STXBP2, FGF13, NPTX1, PPIG, TRAK2, SLC6A3, ZNF483, NAP1L3, ATP9B, SH3D19, SMOC2, TUBA4A, LYNX1-SLURP2, MGAT4C, PRICKLE1, SH3BGRL2, TRIM17, JUN, DENND11, AP1G2, PCDHGA11, H3C13, TMEM132A, TSPOAP1,
EXTL2, CHRFAM7A, DYSF, REM2, CLCN6, LYPD1, ATOSB, ATP8B2, FNDC9, ST3GAL1, AGO1, SIPA1L1, DUSP8, SCAI, CD99L2, KCNC1, MARCHF6, SLC30A9, CEP43, PTGER1, UTP20, RSRP1, CC2D1B, VSTM2B, TP53INP1,
SEPTIN9, LMTK1, SH2D3C, SKIC2, DRD2, VAMP1, ARHGAP11A, ADM, PKD1, IL1RAP, MESD, VMAC, WDR90, SLC17A6, KLHL29, RESP18, TMEM178A, SLIT3, KIAA0753, PNCK, ZNF551, GRM7, NRSN2, GPR85, VGF,
LRRC45, SCN5A, CAPN10, ADGRA1, PRDM15, NRROS, GLRA2, SPON1, TSHZ2, SLC24A4, MCOLN1, PIK3R3, BLTP3A, PTPRH, GPR149, CHRNA7, NAP1L2, RIN1, FOXP2, MC4R, MME, PLCH1, CD24, SEMA4A, HCN1,
MINK1, PCDH18, FBF1, ATP8A2, H1-2, ST6GALNAC5, HOMEZ, MYT1L, DUSP3, COL25A1, KCNC3, RNF6, RREB1, SSTR3, HIP1R, BAIAP3, VXN, SCAF8, LRRN1, PEAK1, ANKRD52, SRSF6, CEMIP, SPRED3, SPTBN4,
RTEL1, PRAG1, ESRRG, SLIT2, ELFN1, BAZ2B, ADAMTS10, SNAP29, H2AC25, RASGRF1, TOGARAM2, TMEM132D

Study: PMC9528985
